Organism: Macaca mulatta
Source: Gene Ontology annotations
Aspect: cellular component
Evidence codes: IBA biological aspect of ancestor; IEA electronic annotation

Genes annotated directly (4):
- RAB3A (RAB3A, member RAS oncogene family): is active in, IBA; IEA
- SLC17A5 (solute carrier family 17 member 5): located in, IEA | is active in, IEA
- SYNDIG1 (synapse differentiation inducing 1): is active in, IEA; IBA
- SYT12 (synaptotagmin 12): located in, IEA | is active in, IEA

Genes annotated directly: is active in, IBA (22):
A0A5F7ZJN7, ATP6V1G1, ATP6V1G3, BORCS5, CLTA, CLTB, MCTP2, PHAF1, RAB5A, SLC32A1, SNCA, STX10, STX1B, STX6, SYNPR, SYPL1, SYPL2, SYT13, SYT8, UNC13A, UNC13B, UNC13C

Genes annotated directly: located in, IEA (33):
AMPH, ATP2B1, ATP6AP2, ATP6V0A1, ATP6V0C, ATP6V1B2, ATP6V1C1, ATP6V1F, BCL2L1, DGKI, DNM1L, GABRA2, ICA1, LAMP5, LOC107000847, LOC114677611, LRRK2, PTPRS, RPH3A, SCAMP1, SCAMP5, SLC18A3, SLC30A3, SLC35F1, SLC35G2,
SLC5A7, SLC9B2, SNAPIN, STX1A, SVOP, SYT7, VAMP2, ZNRF1

Genes annotated directly: located in, IEA | is active in, IBA (7):
ATP6V1G2, DTNBP1, SLC18A1, SLC18B1, SV2B, SYT1, SYT2

Genes annotated directly: is active in, IBA | located in, IEA (15):
SLC18A2 SLC17A6 OTOF TMEM163 MCTP1 SYN3 SV2A SEMA4C SYN2 SYP SLC17A8 SYT5 SYN1 SV2C SLC17A7

Genes annotated directly: is active in, IEA (13):
ANP32E, CLCN3, CPLX3, DLG2, GPR151, PHF24, PRRT1, RAB26, RAB3B, RAC1, SLC35D3, SYT9, TAFA4

Further genes annotated to more specific terms (3):
- EPHX4 (epoxide hydrolase 4)
- DOC2A (double C2 domain alpha)
- ATM (ATM serine/threonine kinase)

GO term: synaptic vesicle membrane
The lipid bilayer surrounding a synaptic vesicle.
Identifier: GO:0030672
Parent terms: is a exocytic vesicle membrane; part of synaptic vesicle
Child terms with annotated genes: extrinsic component of synaptic vesicle membrane (4)
